Organism: Mus musculus
Source: TFLink, small- and large-scale evidence (part 4 of 4)

Targets, continued:
Vps51, Elavl2, Inafm1, Miga2, Nucb2, Helz2, Mc5r, Cybb, Nkiras1, Ap5b1, Cyhr1, Zfp407, Csnk1g2, Fcf1, Gja4, Ehd4, Optn, Gys1, Bst2, Gypa, Ccdc127, Ttc14, Lhx6, Cox19, Stag2,
Tmem50a, Cyp4f13, Tmem223, Zfp821, Nkain1, Plrg1, Jag1, Isy1, Pole, Cpeb2, Scamp5, Cops7a, Hivep1, Srrm3, Irag2, Nudt6, Dennd3, Skil, Nr1d1, Dlg4, Acad11, Prpf18, Aldh9a1, Vps35l, Wdfy4,
Pacrg, Usp40, Cacna1g, Naxd, Spa17, Fank1, Zfp385a, Tgfbr3, Hcfc2, Sik1, Ccdc47, Lrrc8c, Tex29, Psmd14, Rtn2, Fam124b, Arl13b, Comtd1, Lrrc20, Cdc26, Hs2st1, Slc22a23, Naa35, Rpp14, Ambp,
Poglut2, Copz1, Mief1, Osm, Sncb, Enthd1, B4galt7, Hspbp1, Mrm3, Blnk, St18, Aup1, Armh3, Or6b2b, Setd1b, Tmem129, Spib, Foxp1, Atf7ip2, Tm2d3, Cdc37l1, Tmem143, Slc61a1, Pik3cb, Auts2,
Rcor3, Hoxd4, Gga1, Smarcd1, Sp100, Rps15a, Klhl20, Il10ra, 1110004F10Rik, Pced1a, Hoxc5, Slc2a3, Rad50, Vps37a, Chd6, Rgs18, Mrpl49, Cidea, Slc52a3, Inka1, Bnip3, Gbx2, Txnl4a, Tmem275, Itprip,
Ngly1, Etaa1, Sgo2, Tmppe, Ophn1, Rpp25l, Prpf40b, Arl2bp, Tspan17, Fgf15, N4bp1, Sdhb, Gpr160, Csnk2a2, Dgkg, Ptpn1, Sgsm3, Fbxl8, Cyp2u1, Tnni3, Tma7, Rmnd1, Rftn2, Ccdc83, Tmco4,
Ly6g5b, Amot, Polr1e, Setd7, Cstf3, Pla2g6, Nlrp1a, Npff, Ccar1, Il6st, Pecam1, Rab5a, Sertad2, Gpr183, Uhrf2, Esd, Elf1, Hoxa11, Dbil5, Higd2a, Rer1, Ighv8-12, Srrt, Zfp1003, Rbm34,
Ca12, Supt6, Hgsnat, Dhx29, Pfdn4, Lhx2, Emilin1, Cmklr1, Kdm4b, Megf9, Mindy1, Vps13b, Gpatch8, Zfp984, Socs3, Nup93, Zfp451, Orc1, Cdkn1c, Slc6a6, Polr3b, Krabd3, Slc1a6, Ppp1cb, Lrig2,
Gbp10, Enox2, Itgb3bp, Sipa1l3, Naa12, Elapor1, Lmo4, Cog5, Snhg11, Ighmbp2, Tgfbi, Fzr1, Oat, Hikeshi, Asf1a, Raet1e, Pmp22, Tm7sf3, Gm28557, Flii, Ttll13, Cnot8, Myo1g, Samd10, Ogfr,
Wnt9a, Noazfp, Get3, Them6, Hycc1, Cyp27a1, Siae, Txlna, Snupn, Rtl8b, Dynlt5, Snrnp35, Mdm2, Emc8, Aga, Polr2e, Folr2, Trpc1, Tubb2b, Rpl24, Klhdc2, Rfxap, Scrib, Cryzl1, Cenpt,
Clcc1, Ssbp1, Gpx1, Tfeb, Pttg1ip, Eif4g3, Kmt5a, Slc22a5, Arf2, Ccr10, Gfer, Wdr62, Gm21974, Id3, Ern1, H2-Eb1, Chmp3, Tmtc3, Tes, Ddx60, Snx8, Mogat2, Gclm, Nlrp10, Rdm1,
Adam33, Ppp2r3c, Junb, Tpp1, Nap1l4, Tiparp, Zhx1, Wscd2, Virma, Qars1, Apln, Trmt1l, Mtpn, Snrpb, Spcs3, Gpr157, Whr1, Scml4, Prdx6, Psmf1, Gosr2, Dnajc7, Tmem144, Nup205, Zfp184,
Magi1, Btg1, Rap1a, Swsap1, Atpaf2, Angpt2, Nfil3, Akap8l, Brca2, Gpr19, Slc12a7, Smurf2, Trip6, Dnaaf19, Ptger4, Chtf8, Ecd, Rad54l2, Abca3, Mef2c, Plscr1, Lsm5, Zfp462, Ep400, Lpcat2,
Aloxe3, Mmp10, Zbtb11, Gypc, Sh2d1b1, Rad21, H2-Q4, Trpm7, Suclg2, Dusp2, Ly6c2, Hectd4, Snx2, Rccd1, Sla, Irgm1, Pex11a, Ccdc126, Mib1, Tiam1, Rubcn, Akap9, Mcrip1, Narf, Armc9,
Tmem35b, Kcng3, Angpt4, Ccdc87, Ide, Adgrf1, Eif5a2, Tmtc4, Dlst, Ccdc78, Ifit3b, Arf6, Palm, Klhl36, Kcnc3, Natd1, Fndc3b, Rnf181, Pgm2l1, Zfp994, Neu1, Zfp58, Utp14b, Ppp1r9b, Msrb2,
Fsd1l, Otop2, Cfap97d2, Rptor, Uchl3, Arhgap28, Dffb, Arhgap22, Wdr83, Fer, Washc4, Dop1a, Txnrd2, Pdzd9, Hnrnpab, Cd69, Phactr1, Slc35e2, Rbck1, Ndnf, Apoc1, B3galnt2, Kif24, L3mbtl1, Ttll1,
Gnpnat1, Htra4, Rtl5, Defb26, Tbl2, Dhx58, Tab3, Siah2, Naglu, AW146154, Zkscan6, Rabepk, Riox1, Cds1, Cracr2b, Vcf1, Hmgn5, Mthfr, Gm43552, Misp3, Ccdc66, Ggta1, Pak1, Ube2q1, Prep,
Zfp235, Ift43, P2rx5, Gm10447, Epha7, Drosha, Cmc2, Lemd2, Bckdk, Plk5, Ggact, Ifitm3, Actn4, Pard3b, Tnpo2, Cyc1, St6gal1, Capn15, Pkd2l2, Man1c1, Apobec3, Ppm1j, Atf6, Ercc6, Sinhcaf,
Casz1, Ccdc148, Mageh1, Cdk6, Vps33a, Nrg1, Smim12, Zfp606, Atl3, H3-3a, Fmo1, Plk1, Strn4, Polr3a, Pno1, Pwp2, Vamp4, Gng4, Dock9, Mas1, Cotl1, Arhgap35, Gosr1, Trmt10a, Pdgfb,
Ubr3, Bicd1, Rab25, Rpsa, Bbs9, Slc43a1, Taf5, Rab3c, Msl3, Pigl, Uba7, Il16, Socs5, Dcst1, Ighj1, Cisd2, Gpr3, Ripk2, Bms1, Emp3, Atrx, Zfp637, Psen1, Paqr5, Zfp456,
Crtc2, Txn1, B2m, Pus7l, Gnaz, Hsf4, Tnpo3, Kcna7, Casp1, Plekha1, Pipox, S100a1, Dgkd, Nicn1, Wnt5b, Grwd1, Bckdha, Lgr4, Coa8, Svbp, Letm1, Cdk13, Xndc1, Plod3, Oard1,
Cpsf6, Fzd1, Rab38, Cldn7, Apcdd1, Bcl9, Nub1, Ntpcr, Tbce, Nek10, Atosb, Ndufa6, Inhba, Paxip1, Ifit3, Arhgdig, Gm10797, Faf2, Akr1c12, Smg1, Smpdl3a, Tmf1, Lrch1, Arhgap9, Prkar2a,
Gdpd5, Slc67a2, Atg101, Tle3, Rnd2, Tmed3, Foxc1, Rabl6, E030018B13Rik, Prkaa1, Ints11, Tent5c, Homer1, Atp6v1b2, Gng12, Rpia, Dact3, Hook2, Acot1, Sema3c, Orc6, Cxxc1, Gzmb, Ap1b1, Slc35e3,
Taok1, Eif4e3, Rsl1, Mbnl1, Arhgap45, Tpd52, Smim45, Mcm2, Pi4ka, Ube2l3, Slc11a1, Plekhm2, Psme4, Atp6v0d1, Fasn, Nppb, Acat2, Gm20449, Galc, Ly6g, Lpar2, Pald1, Nkap, Zik1, Tbrg4,
Prpf19, Cyria, Pdrg1, Spsb1, Dennd5b, Spindoc, Diaph3, Erh, Ebf2, Acot11, Snx20, Mtmr1, Zfp28, Cmtr2, Clec4a1, Dcps, Edc3, Plb1, Exoc3l4, Lxn, Liph, Atg16l2, Gfod1, Fam120b, Lsm12,
Tspan33, Trgv7, Arhgef37, Tbc1d17, Krr1, Atad2b, Lekr1, Ppef2, Ubb, Gstp3, Dnaja3, Cep85l, Crbn, Supt5, Gfus, Smc5, Nradd, Ankrd54, Tsc22d2, Bcam, Atxn10, Actg1, Ppp2cb, Gsr, Nuak2,
Ski, Fry, Lrfn2, Pdx1, Mpnd, Dock1, Sema4c, Fzd9, Dnai1, H2bc9, Hus1b, D17H6S53E, Enkur, Syn1, Phc2, Lrrc71, Prr15, Spata32, Mdh1, Slf2, Rasl12, Traf2, S100a8, Ifi211, Pigyl,
Tle6, Gdi1, Fdxacb1, Creg1, Stpg1, Nos2, Zfyve27, Ahcy, Inpp5a, Sephs2, Wrap53, Adgre4, Paxbp1, Chfr, Haspin, Ilf2, Rtn3, Tspan4, Slc25a53, Rnf41, Wdr6, Glo1, Dock3, Rgl1, Trmt44,
Rpl23, Slc3a2, Usp16, Rbx1, Zcchc9, Slc30a4, Mapk1, Haus8, Vdac1, Elovl2, Mef2b, Kctd20, Il7, Olfm1, R3hcc1l, Nppc, Ccdc69, Mtx3, Trim6, Rab10, Abr, Atad1, Pgam5, Ehf, Pycr1,
Snapc4, Oaf, Prrt1b, Or6c3, Slc25a45, Trmt11, Fstl1, Ddx25, Tnik, Tspan31, Lat2, Vamp1, Hrk, Selenow, Pgm2, Csrp2, Mterf2, Psrc1, Cldn34c1, Nsf, Dis3l2, Impa2, Zswim9, Zfp354c, Zfp937,
Zfp260, Agbl3, Dtwd1, Pygl, Tsc22d4, Ighv11-1, Tmem70, Mylk, Luc7l2, Zfp386, Rab12, Pfkfb2, Trpv2, Tspan18, Acacb, Tuba4a, Supt4a, Efcab9, Samd15, Adnp, Map2k6, Cltb, Cables2, Polr1has, Vax2,
Sc5d, Cep290, Coa3, Rpl13, Mroh8, Cdc14a, Acyp1, Slc1a3, Ghdc, Rab8a, Mertk, Mlh1, Prrc2c, Ifnar2, Zbtb4, Atg3, St14, Adgrl1, Nudt16l1, Rhbdd2, Actr5, Fam168b, Gbp5, Zfp507, Gpaa1,
Irak1, Cbln1, Slc29a4, Thap2, Pgm1, Adprs, Hdgfl2, Pef1, Urod, Tmem222, Gphr, Rassf1, Klhl35, Anp32a, Zfp511, Rgs14, Ap1s1, Amn1, Dkkl1, Erich6, Ctu2, Airim, Gnai2, Fhdc1, Smad6,
Cyp46a1, Ccdc43, Atp6ap2, Smyd4, Neurod1, Atf6b, Arb2a, Ints10, Srsf6, Sirpb1b, Fbxl16, Ylpm1, Hid1, Xtbd1, Etfrf1, 4930523C07Rik, Naif1, Usp39, Tmem9b, Smim22, Tmem94, Arl4a, Tmigd3, Pigc, Hoga1,
Arnt, Pcnt, Cript, Mapre1, Socs6, Dennd2c, Sf3a2, Hoxc11, Qtman, Serinc4, Efemp2, Cx3cr1, Pigh, Tent4a, Rtkn, Hpf1, Tmem120a, Slk, Nfatc4, Gadd45g, Cers4, Zfp53, Nfib, Lrwd1, Zbtb16,
Atp7b, Rfc4, Vmp1, Rabgef1, Hrh3, Spc25, Ccdc90b, Serpinb9b, Trim69, Ppp1r1b, Lifr, Cdk17, Cntnap1, Irf4, Ccdc39, Dnai4, Gadd45a, Tle1, Vwa1, Slc38a12, Rcc2, Lair1, Mettl4, Dnm2, Rida,
Dpy30, Map4k4, Elac2, Frmd5, Mrpl28, Ap2a2, Sec22c, Ube2g2, Mlh3, Rc3h2, Tatdn1, Dpcd, Rnf182, Gata3un, Gdap1, Kiaa0100, Ikbkg, Mettl17, Hscb, Gusb, Kiaa0895, Repin1, Sh3bp1, Pigm, Clic1,
Ubash3b, Rhob, Marchf3, Tmem259, Mcm6, Cds2, Stac2, Cenpw, Cd300a, Hdac9, Fam131b, Srsf2, Spice1, Micos13, Mrpl58, Gns, Pcyox1, Cmtr1, Dpagt1, Spag4, Surf4, Atg9b, Fkbp7, Spryd3, Ndufa12,
Sh3bp4, Drc2, Zbtb17, Tph2, Tmem40, Treml1, Fhod3, Zfp763, Slc26a6, Ankrd26, Tipin, Cit, Snx11, Zfp950, Dus1l, Lnx2, Kmt2e, Wipi1, Rce1, Gtf2b, Ddx18, Qpctl, Echdc2, Adora1, Vac14,
Pet117, Sgk1, U2af1, Pi4k2b, Dok1, Fkbpl, Spon1, Tnfrsf13b, Ube2d3, Hspb6, Rrn3, Ttpa, Madd, Tm2d2, Brox, Xaf1, Thap1, Pim3, Copb1, Fus, Ero1b, Adgre5, Polb, Tor1a, Stx3,
Herc4, Nphp1, Eps8l2, Nfatc2, Ndufa13, Spaca9, Ppie, Gon4l, Ccser2, Ifi47, Ndrg3, Abtb2, Vti1b, Slc26a2, Bdp1, Usp54, Ska2, Wdhd1, Sqor, Elmod2, Fez2, Fermt3, Rfc5, Fn3k, Pi4kb,
Glipr1l1, Tulp4, Slc25a14, Olfm4, Khk, Aida, Pgrmc1, Hmga2, Prss44, Tmem14a, Ift70a2, Akap11, Dr1, Clasp2, Pms1, Prpsap1, Dok3, Exoc1, Prg3, Slc25a51, Hcar2, Scyl1, Rpe, Frmd4a, Vps28,
Dph5, Ptpn18, Cd109, Smarce1, Peli3, Klhl17, Exoc6, Vps37d, Rps15, Trav3-4, Smim26, Eny2, Zfp146, Lrrcc1, Lsm4, Casp8, Dync1li1, Cdk7, Zbtb7b, Glrx5, Ccdc15, Rcan1, Hap1, Tesk2, Coq8b,
Foxs1, Rnf32, Babam1, Lmo2, Dst, Eif3i, Cass4, Ddx11, Cdkl3, Cryzl2, Clec4a4, Ccr3, Igfals, Tmem151a, H2ac23, Gcnt1, Adcy7, Emp2, Cactin, Pf4, Zfp319, Dennd1c, Tmem87b, Hrh1, Tada1,
Tcf15, Usp4, Nipsnap1, Tap2, Rnd3, Cd83, Ttc5, Psma4, Mcee, Sdhaf3, Cept1, Hgfac, Cwf19l1, Gm13278, Zfp784, Lrrc34, Adcy8, Elmo1, Slc39a3, Ssr3, Vps4b, Gngt2, Kansl2, Hp, Fbxw11,
Clptm1l, Spmip7, Grk6, Zdhhc12, Cdh23, Slit1, Ap3m2, Vps8, Mknk1, Cda, Ezr, Mageb3, Sqstm1, Map3k14, Mgat2, Ccl6, Ido2, Nipal1, Asb3, Hacl2, Ptcd1, Ncbp1, Ccdc88c, Pdzd11, Arhgap6,
Tmed2, Heatr9, Snx22, Anapc10, Plekhh3, Prkrip1, Igsf3, Clec4a2, Akap8, Fosl1, S100a14, Matr3, Pcbp1, Nacc2, Utp11, Cep162, Rpl37, Cope, Klf16, Smpd3, Crygn, Cxcl5, Ss18l2, Plekhm1, Pagr1b,
Dusp13, Adora3, Armcx5, H2bc12, Elavl1, Hgh1, Prtn3, Arhgap20, Spsb2, Fuca2, Cers6, Coq6, Actl6b, Gstt2, Myo1f, Mef2a, Tubb6, Slc25a16, Dcun1d2, Fcsk, Ccdc61, Pphln1, Gar1, Psma2, Dtl,
Acy1, Btn1a1, Eci2, Asap3, Nbr1, Ifi207, Yae1d1, Adam22, Slc9b2, Rabac1, Lysmd3, Ly6c1, Tppp2, G2e3, Mmp7, Anxa6, Capn3, Atp6v0a1, Ninj2, Fam241a, Rassf3, Atg4d, Calca, Rnh1, Zfp691,
Zfp850, Ppm1l, Fam217b, Rpusd4, Bid, Mrpl4, Nxt1, Arf1, Slu7, Lman1, Cln8, Hyi, Arhgef4, Sumf2, Dctn1, Ess2, Spef1, Adh1, Spp1, Plekha6, Vcpkmt, Brd3, Zng1, Cblc, Plbd2,
Slc25a28, Rbm12b2, Timm10, Cadm4, Xkr9, Rilp, Rasl11a, Zfp709, Pcnx4, Foxp4, Ptpn5, Dock10, Nubp1, Dhtkd1, Igsf11, Atp2c1, Tmem107, Rpl5, Acss2, Kat8, Larp4b, Erich2, Fdx2, Pgf, Col26a1,
Emc1, Ppp1r37, Scarb2, Slc37a3, Rbms2, Nqo2, Tspan13, Ppp1r3c, Prx, Zbtb39, Wdr1, Psma3, Mier1, Zfp263, Gps2, Lamtor5, Timp3, Qser1, Cacng3, Asah1, Gm17349, Vwa5b2, Pfn1, Psmb9, Dync2h1,
Dhrs4, Fgd2, Mrpl9, Habp4, Snapc2, Clip2, Osbpl7, Mccc1, Rangrf, Sod1, Tnn, Ip6k3, Nle1, Pcgf2, Fgfrl1, Aldh1b1, Akr1b10, Shmt1, Bptf, Lysmd4, Dsel, Trim30d, Ano10, Mad2l2, Dusp16,
Zc3h8, Pex11g, Gpr137, Zfp286, Timm13, Ncoa4, Kiz, Polr3d, Ctsd, Noc4l, Zfp703, Cdnf, Mapk11, Top2a, Cyp51, Tcirg1, Haghl, Fbxl5, Ten1, Prkag2, Fis1, Tmem158, Zfp397, Engase, Arrdc1,
Sema3g, Thsd1, Fubp1, Timeless, Mbnl2, Pitx3, Sbf2, Siva1, Ect2, Txndc9, Tagap1, Phf20l1, Bcar3, Ccar2, Hipk2, Cltc, Mtnr1a, Endod1, Ctnna3, Dipk1b, Daam1, Gdf5, Herc1, Iqgap3, 2610008E11Rik,
Ipo13, Znrf1, Adss2, P2rx4, Fanca, Rab23, Slc15a3, Hmgb3, Gprasp3, Wwp2, Bclaf3, Dennd4b, Myrf, Piwil4, Mpst, Il7r, Kansl1, Rbm4b, Tlk2, Apoa5, Apex2, Cox11, Lpcat3, Prr11, Klc4,
Hipk3, Spg7, Aqp5, Pygo2, Rsbn1, Mrpl48, Exoc5, Gcfc2, Castor1, Eri2, Irak2, Cacna1d, Fgf13, Eif6, Bad, Ifi209, Hectd1, Atp13a2, Sppl2a, Trmt1, Atg2a, Cdkn1a, Lage3, Prr5, Depdc5,
Eno2, Ska1, Ssh3, Slc17a5, Npc1, Snrpg, Lasp1, Col15a1, St8sia6, Ctnnd1, Chrdl2, Rab39a, Dnajc11, Pdha1, Zfp975, Mboat7, Traf7, Hmox1, Mreg, Fanci, Coq2, Lca5l, Srrm1, Zbtb20, Rhbdd3,
Pot1a, Neil2, H2-Ob, N4bp2l2, Arhgef40, Slc5a11, Smpdl3b, Slc5a5, Tmem219, Cib2, Ctnna1, Cd164l2, Marchf10, Tnf, Ftl1, Zbtb44, Scamp3, Ifnar1, Suv39h1, Zfp36l2, Ska3, Eid2b, Spry1, Igtp, Zfp941,
Gm10644, Ttbk2, Ebi3, Cdk16, Tars2, Tbc1d9b, Zfp882, Ca11, Ttc16, Gm14548, Wipi2, Tmem135, Erap1, Tmem230, Tgfb1, Fance, Rai14, Epg5, Rhoh, Nudt18, Ankrd34a, Sh3tc1, Gpatch4, Tax1bp3, Tnrc6a,
Bnip1, Pheta1, Esr2, Fbxo44, Haus1, Tmcc3, Apbb3, Diras2, Grsf1, Ryk, Klf3, Ttll11, Rbm12b1, Ppp1r15b, Lmnb1, Gem, Hmgb1, Xpnpep2, Aldoc, Gatm, Nbdy, Map3k8, Armcx1, Rif1, Gon7,
Dph7, Hagh, Mapkapk5, Tgif1, Ctse, Lonp2, Chkb, Nfxl1, Cndp2, Baiap2, Trbv19, Nxf1, Ripk3, Sphk1, Polr2m, Rabggtb, Rbm41, Zdhhc9, Snrpf, Rhpn2, Psmg4, Tnnt3, Nelfe, Rab43, Srpx2,
Tor2a, Ech1, Dhrs9, Fshr, Pde4b, Adk, Hdac10, Lrch4, Tex15, Bag6, Dstyk, Akap10, Ugp2, Lamtor4, Klhl11, Mmp11, Serpinb8, Pigg, Fhip1b, Tnfrsf10b, Mknk2, Gsx1, Zfp879, Prdm16, Otud6b,
Hoxc10, Ipo4, Eme2, Polr2i, Chaf1b, Col18a1, Btnl1, Unc45a, Bcap31, Slc41a1, Mrpl12, Bola2, Slc25a25, Acaca, Actr2, Gbe1, Rps16, Tm9sf3, Fhip2a, Scrn1, Ubn1, Slc38a7, Tgm2, Ubap1, Nxf2,
Bean1, Eif2b3, Ddias, H2-T24, Rps9, Pcif1, Rcor2, Atp5pd, Lcorl, Rab4b, 1700109H08Rik, Fgf9, Psmd9, Gtf2h5, Ntaq1, Cdca7l, Zfp180, Brpf1, Ltbp4, Best1, Crlf1, Mterf3, BC025920, Atp11c, Sars2,
Ocrl, Scamp4, Lin52, Urb1, Pira13, Gramd1c, Zdhhc17, Ralb, Ankef1, Prelid1, Ptgr2, Pdzk1ip1, Mgst2, Sde2, Jakmip1, Rnf19b, Myl4, H2-Ab1, Meis3, Pard3, Tsen54, Ndufv3, Fes, Tnfaip3, Psme3ip1,
Ireb2, Syngr3, Prpf3, Il17rd, Atp6v1h, Osbpl2, Nmrk1, Msl2, Malt1, Traf6, Ikbkb, Zfp866, Catsper2, Xrcc2, Gnl2, Ido1, Gmnn, Hars2, Gabarapl2, Phf20, Hmgn3, Rnf24, Arl6, Trmt9b, Tsc1,
Raly, Gnptg, G6pc3, Cep112, Chp1, Stac3, Phlda3, Trappc2l, Exog, Ubxn7, Zfp623, Cd53, Galns, Large2, Ptrhd1, Zfp334, Anxa3, Garem1, Lamb3, Surf2, Prps1l3, Spag5, Snapc3, Slc25a13, Zfp655,
Pan2, Mmd, Ampd3, Rpl36, Ccdc177, Traf4, Zfp457, Gch1, Hoxd3, Dpy19l3, Cd247, Dnajb1, Gm29394, Hmbox1, Dvl2, Hspb1, Cklf, Ube3a, Ptpn4, Acd, Kdm8, Ppm1m, Mars1, Stx1a, Fut7,
Npas2, Eef1akmt2, Ube2r2, Thrap3, Pot1b, Ncor2, Polr2d, Tbc1d24, Gm20696, Klhl38, Acadsb, C1s1, Rars2, Tnfaip8l2, Zdhhc16, Nrep, Hnrnpul2, Pgam1, Aftph, Oplah, Pias3, Cox7c, Angel2, Sh2b2, Mrnip,
Spag9, Mmp1a, Metap2, Eef1b2, Mrpl24, Noc3l, Ndufb11, Manbal, Rfk, Hoxc13, Plin5, Nr3c2, Rpl8, Srp9, Zbtb24, Nelfa, Casc3, Nhsl1, Mitf, Fyco1, Rnf25, Slc4a7, Eml6, Pom121, Ric8b,
Fam229b, Mybphl, Reps1, Shld1, Disp2, Tmem161b, Rp9, Rps6kb1, Tor3a, Efhd2, Slc35b1, Fhod1, Slc25a35, Marchf9, Fkbp6, Opn4, Pik3r1, Smarcd3, Abhd18, Klhl8, Pin1rt1, Pla2g7, Impdh2, Taf1d, Tmem237,
Dctn4, Zzz3, Dnah6, Serbp1, Paics, Aars1, Crip2, Zfat, Zfp275, Wdr70, Cald1, Aqr, Lamp2, Tmem191, Slc1a5, Otulin, Slc9a4, Asb6, Cbl, Hacd1, Snip1, Zfp874b, Guk1, Dcaf7, Atf3,
Ldb1, Scyl2, Sec61g, Tap1, Aoah, Xkr8, Cgn, Fam78a, Acad12, Efcab6, Orc3, Slc25a30, Ehmt2, Syvn1, Ggt7, Ubxn1, Batf2, Ppt2, Tmem71, Snu13, Trim59, Cenph, Ikzf2, Sepsecs, Smim3,
Def6, Tbx19, Trak2, Katnal1, Slc25a42, Magoh, Ark2n, Mmut, Ints8, Jade2, Dbf4, Ssmem1, Tmem54, Penk, Zfand1, Phlda1, Rmi2, Etfdh, 4833439L19Rik, Vamp8, Nubp2, Jup, Nrgn, Retreg3, Kcnn1,
Ccdc6, Arfgap3, Enho, Klf7, Armcx6, Prr3, BC106179, Atp6v1a, Sult6b2, Cimap2, Axin1, Slx4ip, Plaa, Hus1, Myo1d, Slc7a1, Oxct1, Stxbp3, Tmem123, Elp5, Arhgap39, Rc3h1, Ssbp3, Cep89, Etf1,
Atad5, 2310033P09Rik, Xab2, Ca5a, Chic1, Cdk1, Dnaja1, Stx12, Ube2e2, Ddx55, Palb2, Clec4a3, Dnajc13, H2ac22, Arhgap25, Cpa2, Rab34, Zbtb41, Rad23b, Arpc1b, Sugp2, Tnfrsf23, Tph1, Phtf2, Hdac11,
L3mbtl2, Rnf6, Cfap210, Rock2, Cops7b, Mettl28, Zfp9, Hdhd5, Zhx3, Ggps1, Zfp266, Napa, Slc4a2, Slc2a5, Msl1, Pif1, Xpo7, Cog7, Gm20661, Zc3h4, Qtrt1, Slco4a1, Rab1b, Hs3st3a1, Il17ra,
Thada, Abhd2, Cav2, Trim37, Mvb12a, S100a3, Wnk1, 4930518I15Rik, Slc1a2, Gm11146, Pofut1, Pear1, Rpl31, Dus3l, Ap3s1, Aox4, Ss18l1, Shb, Mcf2l, Gipc1, Bop1, Ift56, Eral1, Uty, Itpa,
Zdhhc23, Dclk1, Mtrf1, Ufl1, Plxna2, Nsun5, Elk1, Tubgcp2, Gm5113, Chst7, App, Mtx1, Fam98b, Lap3, Fbxo21, Wdr18, Plekho1, Cant1, Mgat3, Tmem154, Gpalpp1, Disp3, Atp1a2, Crcp, Ifi203,
Zkscan14, Batf, Habp2, Ecpas, Cdk5, Polr2c, Pten, Fam53b, Parm1, Stk11, Cst7, Csnk1g3, Tep1, Bcan, Cyp7b1, Vapb, Eif3h, Dyrk3, Psat1, Pde6d, Ralgps1, Oscp1, Rab11fip1, H2bc4, Atg5,
Nedd4l, Ndufc1, Mob1a, Fbxw8, Nek9, Pld1, Tlr5, Epo, Gm266, Fxyd6, Rap1gds1, Nek2, Gabarap, Zfp65, Mesd, Cmc1, Arl6ip5, Lrrc63, Heg1, Cebpzos, Lyar, Met, Pcgf1, Calu, Eif4g2,
Ulk2, Fndc3a, Acvr2a, Disc1, Sec24c, Nbeal1, Krtcap2, Zdhhc4, Kctd7, Megf11, Pcm1, Il1rl2, Gm6034, Mzt1, Camsap3, Hnmt, Cspp1, Clasrp, Plec, Atp2a3, Fbxw2, Nid2, Dnajc5g, Ndufs7, Arhgef9,
Malsu1, Cercam, S1pr1, Lactb, Atp2a2, Ube3c, Cep70, Rps11, Pdia5, Phf11b, Prkcg, Fam222a, Cops6, Slc25a27, Ppp2r2d, Wdr44, Pmm1, Kcnq1, Morn4, Qsox1, Rab37, Zfp558, Scly, Zfp629, Gcc1,
Stk38l, Npl, 3300002I08Rik, Fam114a1, Dnajc24, Gdpd3, Dpy19l1, Tmem240, Zw10, Zdhhc18, Egfl7, Dnajc30, Map1a, Mxi1, Rybp, Hcls1, Rab5b, Runx3, Idh1, Tdp2, Prdx1, Slc39a7, St6galnac4, Vps41, Elmo2,
Mgat5b, Lsm14b, Prrc1, Mcur1, Ddx27, Kiss1r, Ablim3, Btaf1, Bspry, Tlr6, Pnn, Eef1akmt1, Alg6, Tmem33, Ccl25, Rnf149, Sik3, Cyb561, Morn5, Ddost, Slc39a14, Abcd1, Zfp747, Pik3ca, Hspb9,
Fbxo24, Hemk2, Spop, Gm21992, Oas1g, Card11, Zfp169, Ddx17, Rpf2, Naa80, Tspan14, Clcn3, Gjc2, Zfp687, Il33, Scai, Setd5, Smim8, Cacnb1, Pias4, Fam117b, Cxcl11, Tube1, Pfkfb3, Ing4,
Nemp1, Lrrc2, Nmrk2, Pnrc2, Srsf5, Ncbp2as2, Dnmbp, Or10a5, Pabir1, Tspan15, Arhgap27, Nmnat3, Btbd7, Vapa, Slc75a1, Zcchc7, Siah1b, Tm9sf2, Smc4, S100a4, Tsga10ip, Ak2, Kctd13, Nrdc, Ddrgk1,
Trim68, Ipo8, Manba, Sec23b, Hebp1, Fam89b, Fggy, Agtpbp1, Vasp, Hdhd3, Gdpd2, Twnk, Tmed7, Tnfsf10, Sugp1, Smim1, Ddb1, Tmsb4x, Vegfa, Piezo2, Ypel1, Ppfibp1, Gatb, Nmt1, Slc9a6,
Fahd1, Magee1, Ube3b, Jak2, Twsg1, Syt5, Btd, Angptl7, Fam78b, Gm42791, Ints13, Cdkn1b, Cd300lf, Taf12, Ca13, Zfyve16, Nop2, Mapk7, Dhodh, Pcdhgc4, Eea1, Pla2g2e, Lrrc75a, Rarb, Ccna2,
Mrpl39, Akt2, Erich1, Serp1, Pdcd7, Thbd, Cystm1, Fam187a, Arvcf, Aldh2, Pelp1, Mat2a, Cdca3, Cmas, Erg28, Pdpr, Tnfrsf1b, Tesmin, Taldo1, Prss43, Sh3bgrl, Clta, Atg4a, Cd63, Kcnk13,
Tgfbr1, Zfp7, Rai1, Tapt1, A630001G21Rik, Aifm2, Nudt21, Galnt4, Commd5, Zfp553, Ankrd44, Gls2, Slc66a2, Ncf1, Thrsp, Pls1, Dvl1, Gemin2, Rit1, Mtmr12, Foxj1, Mfap1b, Fam234a, Wiz, Rbm22,
Tspan9, S1pr2, Selenop, Nopchap1, Mkks, Cry1, Hook1, Ephx1, Pogz, Id2, Ctdspl, Bloc1s2, Cacfd1, Rnf213, Abhd8, Ccdc88a, Zfp954, Trank1, Cfap97, Il6, Pltp, Tradd, Dpy19l4, Ets1, Fkbp14,
Rdh11, Fkbp8, Snrnp25, Cul9, Afg3l1, Pbx1, Vill, Slc25a39, Alyref, Phb2, Septin9, Ghr, Pcdhac2, Fgfr3, Pnpla8, Sec14l2, Pdgfc, Ythdf2, Mrps27, Trrap, Arl5a, Hhex, Tnfrsf12a, Layn, Slc33a2,
E4f1, Tcf12, Pacrgl, Tmub2, Gvin1, Synrg, Hprt1, Fosl2, Rnf44, Rasd1, Skp2, Zfp772, Acad9, Ifi30, Nfkbie, Clec1b, Bmp1, Nrde2, Timm22, Gca, Stimate, Ankrd55, Adam19, Ppp4r3b, Klhl24,
Prss52, Slc25a32, Polr3g, Prpf38b, Arhgef28, Nus1, Ddit4, Hivep3, Hoxa4, Gpr65, Bcl11a, Gli1, Lrrc9, Crocc, Ppip5k2, Tm9sf4, Aldh16a1, Gps1, Ddah2, Xpo4, Wdr90, Lysmd1, Rassf7, C2cd3, Senp1,
Ndrg4, Nrarp, Fnbp1, Zbed4, Acox3, Lrriq3, Polr2l, Cebpg, Mfap3l, Kpna1, Rnf111, Kremen1, Etfb, Plat, Icam5, Bak1, Plekhf2, Dyrk1b, Nfkbil1, Usp5, Ipmk, Kdm2b, Dcaf15, Crtc3, Pus3,
Ftsj1, Map2k3, Sec14l1, Tnfrsf22, Phykpl, Krtap4-25, Ccdc120, 2610318N02Rik, Snrnp27, Yipf6, Hebp2, Tm7sf2, Vps26c, Klhl2, Gm26965, Ssr2, Lgals1, Cep120, Cdpf1, Ulk1, Sash1, Zfp710, Ccbe1, Spic, 6430548M08Rik,
Dsn1, Gpr153, Agpat4, Emc3, Endog, Il1rap, Saraf, Zfp24, Sin3b, Ufsp2, Thumpd1, Relch, Ppp6r1, Cnr2, Lbhd1, Rnf138, Coro2b, Smtn, Styx, Snw1, Nkrf, Celf5, Kctd4, Lrba, Tusc2,
Daxx, Fbxo2, Vgll4, Nedd1, Elp6, Calcrl, Neu2, Sco2, Ugdh, Maml1, Sppl2b, Nup188, Ush1g, Gpc1, Brcc3, Cfap298, Meis1, Uba3, Lcp2, Fnta, Eif4a3, Mfng, Rbbp8, Cfap410, Dcxr,
Gm37988, Hfm1, Myef2, Ptov1, Bmp4, Aif1, Zfp493, Lhfpl2, Tex101, Itgb1bp2, Slc12a8, Mylip, Kcnab2, Xpnpep3, Llgl2, Porcn, Rab11fip5, Ereg, Slc72a1, Hoxa9, Coro6, Nlgn2, Zfp268, Pbx3, Gpr83,
Dnajb6, Zc3h14, Pxt1, Rnf122, H4c1, Ddx50, Rraga, Ist1, Prune2, Pkp3, Wnk4, Rasgrf2, Tkt, Rab2a, Zfp382, Rp2, Alkbh7, Sgms1, Wdr33, Naa10, Dnajc18, Ecm1, Ppp6c, Ppm1a, Clec2d,
Stra6l, Becn1, Anapc5, Recql4, Ccnl1, Fcho2, Thbs4, Tsr1, Slc35b2, Cenpm, Lrrc1, Ifitm10, Mmab, Pbld2, Arhgap8, Dnajc12, Atat1, Zfyve1, Pip4k2b, Slc2a8, Kin, Zdhhc5, Isoc2a, Kpnb1, Gpr146,
Copg2, Disp1, Ltbp2, Agfg1, Ezh2, Plch1, Rnf139, Drc8, Mettl21a, Tubgcp6, Fau, Mien1, Cyp1a2, Hnrnpf, Dhx57, Wsb1, Atxn1, Atp1b2, Rnaseh2b, Exoc6b, Prrt4, Upf3a, Tomm5, Nsun2, Gm14418,
Atp5f1b, Ube2o, Prkag3, H2az2, Camk2a, Kif9, Tusc3, Atmin, Zfp663, Psmd6, Srgn, Mllt1, Trpm5, Ddhd2, Bag4, Mbtps1, Il2rb, Neurog3, Slc35g1, Zbtb1, Zfp513, Art5, Ppip5k1, Ankrd37, Elovl6,
Trbv12-1, Gm26620, Cln3, Asb11, Tmc6, Snx5, Bcl2, Hoxa2, Rgs19, Taf1a, Hhat, Gm20517, Spred2, Gbp6, H2bc27, Tsr3, Slc25a26, Pdzd2, Fkbp1b, Tbc1d10c, Cdipt, Commd10, Nek1, Mlkl, Acbd4,
Cast, Pdia6, Scand1, Mrpl21, Klhl12, Susd3, Pstk, Tshr, Zfp36, Ahcyl1, Ice1, Fdft1, Bag5, Synpo, Spag1, Rpusd3, Cdh15, Pigo, Zxdc, Iscu, Lrrc51, Vegfb, Gm10549, Wdr74, Psmg1,
Acot6, Garin1b, Ccdc30, Frs2, Arhgef10, Fam171a1, Lrr1, Lurap1, Kpna6, Cux1, Cited1, Pde4dip, Cnppd1, Asap2, Nck2, A130057D12Rik, Gfm2, Serinc3, Abca2, Atp11a, Slc6a7, Erp44, Clk3, Mrps23, Arhgap31,
Ubald2, Micall2, Plekhb2, Mvk, Mmp8, Dot1l, Rnasek, Ppp1r3d, Slc16a10, Smap1, Plp2, Zfp760, Thnsl1, Cwc15, Zc3h13, Large1, S100a6, Ccnc, Slc25a38, Sirt4, Cyld, Pmpcb, Psmd11, Sri, Rab29,
Csf3, Adra1a, Defb52, Bivm, Sidt2, Edrf1, Cfb, Sp2, Trim32, Usf1, Drc7, Akt1, Jagn1, Xk, Mdfi, Psmd5, Smc6, Nelfb, Letm2, Rps27l, Rsrc2, Asnsd1, 9130213A22Rik, Pacsin2, Mettl14,
Ppp3cb, Arx, Mmp17, Med27, Pde4a, Abraxas1, Tomm40, Gpr150, Nsl1, Dohh, Dusp14, Nsfl1c, Thg1l, Mdm4, Ppp3ca, Tymp, Hint3, Rxra, Pir, Vps13a, Cap1, Stk4, Zfp35, Grpel1, Tcf7,
Mfsd11, Dnase2a, Gna12, Pllp, Trim23, Dnmt3a, F3, Sema6a, Kif21b, Ndufa11, Cfh, Cul3, Pals1, Setx, Usp15, Ndufv1, Maoa, Satb2, Pdcl3, Ggh, Ttc8, Polm, Bend6, Mob2, Hnrnpa0,
Ccni, Scarb1, Pip4p1, Zcchc14, Dnajc1, Ttc7, Bcl2a1d, Gm3625, Arl4d, Tbc1d20, Ca2, Ncf4, Gbp7, Nprl3, Arl6ip1, Uggt1, Vdr, Cnot9, Clk4, Tmem120b, Aak1, Hat1, Arid2, Rps27, Commd1,
Rgl3, Rpl11, Dtx2, 2510039O18Rik, Glis2, Tbx21, Oga, Epb41l1, Csde1, Rrbp1, Dcp1b, Lin54, 4930404H24Rik, Cdhr4, Epb41, Dab2, Trmt2b, Zfp874a, Gatd1, Cog6, Vamp5, Ppm1b, Ccdc40, Fam174c, Lrig1,
Pgap2, Pilrb2, Chaf1a, Mrpl57, Etv4, Necab3, Mib2, Skic8, Fam167b, Rab6a, Tpst2, Arih2, Nipsnap3b, Sarm1, Gpr84, Mims1, Spg21, Pax5, Emp1, Dph6, Fgd3, Ankrd6, Pxk, Pomgnt1, Pgk1,
Ccl27a, Calr3, Epha2, Cdc14b, Lilra6, Ptch1, Atrip, Npm1, Scg2, Klf11, Mvb12b, Schip1, Khdc4, Gm20695, Ubr1, Gfod2, Ndufb7, Kdm5c, Txndc11, Zfp867, Ccdc186, Gm17324, Cers1, Hint2, Fam168a,
Or52n4, Nat2, Pgm3, Bcdin3d, Mgat4b, Serpinb1a, Egf, Cenatac, Txndc5, Eml4, Gpd1, Serhl, Sec61b, Rras2, Cdca4, Slc60a2a, Zfyve26, Cacna1s, Golga1, Unc13d, Hnrnpll, Slc35g3, Ttpal, Cenpa, Eno4,
Sbno1, Cmpk1, Nt5c3b, Trub2, Pkd1, Fmn1, Hoxd1, Cbx7, Chst15, Oxsm, Emsy, Lsm8, Clns1a, Cep76, Ebpl, Mmp13, Vps26b, Tfap4, Ccdc180, Casp4, Paqr3, Ncoa2, Hnrnpdl, H2-M2, Cep95,
Rhou, Tsga10, Zfp563, Nme6, Tmem217b, Pxdc1, Npdc1, Zscan26, Adamts6, Naip6, Atp10d, Psmd4, Lrrfip2, Slc8b1, Gstcd, Slpi

Transcription factor: Usf2 (upstream transcription factor 2)
